Organism: Mus musculus
Source: Enrichr library MGI Mammalian Phenotype Level 4 2024
Set type: genes associated with a phenotype
Resource: http://www.informatics.jax.org/

Genes (45):
Rptor, Asnsd1, Zcchc8, Olig2, Lmna, Nfkbia, Abi3bp, Stk11, Asap1, Gkn2, Mcidas, Fndc3b, Id2, Acvr1b, Rb1, Tpbg, Rtel1, Tmtc3, Hsp90b1, Irs1, Eif4g2, Nipbl, Ncoa3, Pparg, Jdp2,
Gpsm2, Cebpd, Ksr1, Ptprf, Zcchc17, Tle3, Usp22, Irs2, Ncor2, Zfp281, Dido1, Rnf7, Men1, Crebbp, Bmp8b, Hes1, Cebpb, Lmnb1, Gmnn, Klf3

Set: Abnormal Cell Differentiation MP:0005076
